# ciclacillin

Organism: Homo sapiens
Source: DSigDB
Evidence: approved drug, PubChem bioassay activity

Targets (1):
- SLC15A2 (solute carrier family 15 member 2): Ki 44.0 uM
